Organism: Xenopus tropicalis
Source: Gene Ontology annotations
Aspect: biological process
Evidence codes: IEA electronic annotation; ISS sequence or structural similarity

Genes annotated directly (2):
- htr1b (5-hydroxytryptamine (serotonin) receptor 1B, G protein-coupled): acts upstream of or within, IEA
- lgr4 (leucine-rich repeat containing G protein-coupled receptor 4): acts upstream of or within, ISS

Further genes annotated to more specific terms (1):
- acp5 (acid phosphatase 5, tartrate resistant)

GO term: bone remodeling
The continuous turnover of bone matrix and mineral that involves first, an increase in resorption (osteoclastic activity) and later, reactive bone formation (osteoblastic activity). The process of bone remodeling takes place in the adult skeleton at discrete foci. The process ensures the mechanical integrity of the skeleton throughout life and plays an important role in calcium homeostasis. An imbalance in the regulation of bone resorption and bone formation results in many of the metabolic bone diseases, such as osteoporosis.
Identifier: GO:0046849
Synonyms: bone remodelling
Parent terms: is a tissue remodeling
Child terms with annotated genes: bone resorption (1)
